Vitellarium
Homo sapiens, Enrichr library Jensen TISSUES

Set type: genes or proteins expressed in a tissue or cell type
Resource: http://tissues.jensenlab.org/

Genes (11):
- CTSF (cathepsin F)
- MRS2 (magnesium transporter MRS2)
- MYOF (myoferlin)
- NOSIP (nitric oxide synthase interacting protein)
- PLK4 (polo like kinase 4)
- RBM6 (RNA binding motif protein 6)
- SPSB1 (splA/ryanodine receptor domain and SOCS box containing 1)
- SPSB2 (splA/ryanodine receptor domain and SOCS box containing 2)
- SPSB4 (splA/ryanodine receptor domain and SOCS box containing 4)
- STK17A (serine/threonine kinase 17a)
- TUBA4A (tubulin alpha 4a)
